Organism: Homo sapiens
Source: ChEA3 tissue library, other lower GI
Content: genes co-expressed with the factor in samples of this tissue

Co-expressed genes (300):
TIMM13, WDR83OS, NHP2, C12orf57, AP2S1, RPL18, COPS9, TRAPPC1, DCTN3, ARL2, UBXN1, NDUFB2, USE1, NDUFAF3, UXT, POLR2F, BAD, NDUFA11, CCDC124, ATOX1, FIS1, ANAPC11, BTF3, TXN2, NDUFB8,
LAMTOR1, RNASEK, TOMM7, DPM2, APRT, MRPS24, MRPL51, HCFC1R1, ATP5PO, NSMCE1, NDUFB7, SCAND1, UBA52, EIF3G, MRPL27, RPS13, UQCRH, NDUFA6, COMMD1, SNRPD2, TOMM6, CIAO2B, COMMD6, NDUFB11, FAU,
LSM2, CUTA, RABAC1, HSD17B10, NTMT1, DMAC1, POLR2L, ELOF1, RNF7, PSME1, PHPT1, MRPS11, SNRPB, ATP6V1F, PSMB6, SELENOH, LAMTOR4, PARK7, PSMB5, UQCC3, BANF1, HAX1, PSMB7, UQCC2, RPP21,
MRPL34, DRAP1, COX8A, PFDN5, NDUFA12, MICOS13, OTUB1, LSM7, RPL26L1, RPL19, MRPL24, MRPL53, RPS21, UQCR11, SNRPD3, NBDY, NDUFS3, COXFA4, TIMM8B, MRPS21, GPR137, RNASEH2C, NDUFA13, RTL8A, PSMD9,
STOML2, RPL29, COX6C, NEDD8, ERCC1, FAM32A, RPL36, SUPT4H1, RPS5, PNKD, JOSD2, MRPS12, RBX1, NAA38, ELOB, TBCB, PSMB1, SELENOW, SSR4, FIBP, POLR2G, SPCS1, SNRPD1, LAMTOR2, RPS29,
FDX2, MRPL2, NTHL1, NDUFAF2, RP11-196G11.1, NUBP2, RNF181, ISOC2, GET3, FLYWCH2, MRPL43, NDUFS6, PAM16, NDUFS7, DGUOK, RPS17, CCDC167, MLST8, RPS15, COPE, MRPS18B, RPS15A, NOSIP, SNRPB2, VPS28,
HIGD2A, IDH3G, MTX1, DNAJC30, TRMT112, MRPL55, TMEM9, ITPA, DPM3, PQBP1, NDUFS8, TMSB4XP4, ROMO1, NME2, KRTCAP2, TMED1, EIF3K, TRAPPC4, ATP5MC1, CLPP, ZNHIT1, MRPL14, RPS12, POP5, TMEM256,
DNAJC4, TMEM11, MRPS16, COX4I1, RPS23, ZMAT5, SNX17, COPS6, DDX49, EMC6, PHF5A, RPL36AL, RPS14, NME1, SPAG7, ADRM1, ATP5MF, SSR2, TADA3, PEMT, CKLF, NME3, NDUFB9, RPS9, NDUFS5,
PRDX4, RABGGTA, FMC1, MRPL20, AC012314.1, AC012314.2, AC012314.3, AC012314.4, AC012314.5, AC012314.6, IFITM2, CHID1, TMEM18, DYNLL1, NDUFB10, SNU13, DBI, DDA1, MRPL48, ARF5, S100A13, TSSC4, NPM3, COA4, YIF1A,
ZNF593, SH3BGRL3, NUDT1, URM1, RPS28, NUDT5, SF3B6, MRPL28, MRPL57, S100A16, POP7, PPIH, MRPL40, PTRHD1, RAB24, SMIM7, NDUFA8, SNRPC, PIN4, BEX3, PTRH2, SEC61B, CSNK2B, MYG1, LSM10,
RHOG, G6PC3, CLTA, EXOSC7, UBL7, THAP7, SSU72, DNAJC19, COMMD3-BMI1, GPS1, DAD1, CUEDC2, RANGRF, COX6A1, CCDC51, ATP5MG, NDUFA2, MRPL11, CCS, C14orf119, MRPL23, BCKDHA, SGF29, C11orf98, MRPL4,
CHCHD1, PSMB3, COX7A2, NUDT16L1, ATP5MC2, ISG15, NELFE, DDT, B3GAT3, TRAPPC3, SAP30BP, SIVA1, STX8, WBP1, REX1BD, RPL18A, RPL30, ATP5PF, ATP5MJ, STX10, BACC1, SSNA1, IFITM1, MPV17, TOMM5

Transcription factor: PIN1 (peptidylprolyl cis/trans isomerase, NIMA-interacting 1)
